endoplasmic reticulum tubular network organization
Caenorhabditis elegans, Gene Ontology annotations

A process that is carried out at the cellular level which results in the assembly, arrangement of constituent parts, or disassembly of the endoplasmic reticulum (ER) tubular network. The ER tubular network is the ER part that that has membranes with high curvature in cross-section.

Identifier: GO:0071786
Synonyms: endoplasmic reticulum tubular network organisation; ER tubular network organisation; ER tubular network organization
Parent terms: is a endoplasmic reticulum organization
Child terms with annotated genes: endoplasmic reticulum tubular network membrane organization (1)
Aspect: biological process
Evidence codes: IBA biological aspect of ancestor; IEA electronic annotation

Genes annotated directly (3):
- lnp-1 (Endoplasmic reticulum junction formation protein lunapark;Endoplasmic reticulum junction formation protein lunapark-1): involved in, IEA; IBA
- npp-25 (Transmembrane protein 33;Transmembrane protein 33 homolog): involved in, IBA
- T19C3.4 (HVA22/TB2/DP1 family protein): involved in, IBA

Further genes annotated to more specific terms (1):
- ret-1 (Reticulon-like protein)
